Organism: Macaca mulatta
Source: Gene Ontology annotations
Aspect: molecular function
Evidence codes: IBA biological aspect of ancestor

Genes annotated directly (1):
- ACOX3: enables, IBA

GO term: pristanoyl-CoA oxidase activity
Catalysis of the reaction: (2S)-pristanoyl-CoA + O2 = (2E)-pristenoyl-CoA + H2O2.
Identifier: GO:0016402
Parent terms: is a acyl-CoA oxidase activity
